Anopheles albimanus: curated Gene Ontology annotations
Source: UniProt-GOA
Evidence codes: EXP inferred from experiment

molecular function inhibitor activity (molecular function, GO:0140678)
- AT (Salivary thrombin inhibitor anophelin): enables, EXP PMID:23223529
